Organism: Homo sapiens
Source: miEAA, NPInter mature

microRNAs (20):
hsa-miR-1271-3p, hsa-miR-182-3p, hsa-miR-21-3p, hsa-miR-302a-3p, hsa-miR-302b-3p, hsa-miR-302d-3p, hsa-miR-302e, hsa-miR-372-3p, hsa-miR-373-3p, hsa-miR-382-5p, hsa-miR-485-3p, hsa-miR-494-3p, hsa-miR-520a-5p, hsa-miR-520b-3p, hsa-miR-520c-3p, hsa-miR-520d-5p, hsa-miR-520e-3p, hsa-miR-539-3p, hsa-miR-590-3p, hsa-miR-96-5p

microRNA set: NONHSAG007740
